Organism: Homo sapiens
Source: DisGeNET, all sources
Class: Anatomical Abnormality

Score 0.1 to 0.3 (16):
ACTA2 ELN FBN1 FOXE3 LOX SMAD3 MAT2A MYH11 MYLK PRKG1 STAT1 TGFB2 TGFB3 TGFBR1 TGFBR2 MFAP5

Disease: Carotid artery dilatation
UMLS: C4476554
